sodium ion import across plasma membrane (GO:0098719)
Caenorhabditis elegans, WormEnrichr library GO Biological Process 2018

Set type: genes annotated to a Gene Ontology biological process

Genes (9):
nhx-1, nhx-2, nhx-3, nhx-4, nhx-5, nhx-6, nhx-8, nhx-9, pbo-4
